# abnormal hippocampal fimbria morphology

Organism: Mus musculus
Source: Mouse Genome Informatics, Mammalian Phenotype annotations of single-gene genotypes

any structural anomaly of the flattened band of efferent fibers arising from the subiculum and medial border of the hippocampus, which then thickens to form the fornix and fibers of the hippocampal commissure

Genes whose perturbation gives this phenotype (8):
- Cers2 (ceramide synthase 2): Cers2<Gt(S16-4B1)Sor>/Cers2<Gt(S16-4B1)Sor> PMID:19801672
- Emx2 (empty spiracles homeobox 2): Emx2<tm1Pgr>/Emx2<tm1Pgr> PMID:9012509
- Itsn1 (intersectin 1 (SH3 domain protein 1A)): Itsn1<Gt(pT1ATGBetageo)1Ruiz>/Itsn1<Gt(pT1ATGBetageo)1Ruiz> PMID:23447614
- Klf7 (Kruppel-like transcription factor 7 (ubiquitous)): Klf7<tm1Rmz>/Klf7<tm1Rmz> PMID:15964824
- Man2c1 (mannosidase, alpha, class 2C, member 1): Man2c1<tm1.1Tbec>/Man2c1<tm1.1Tbec> PMID:24550399
- Mapk8ip3 (mitogen-activated protein kinase 8 interacting protein 3): Mapk8ip3<tm1Plhn>/Mapk8ip3<tm1Plhn> PMID:15572149
- Nfib (nuclear factor I/B): Nfib<tm1Rmg>/Nfib<tm1Rmg> PMID:15632069
- Plp1 (proteolipid protein (myelin) 1): Plp1<tm1Kan>/Y PMID:28836307

Further genes annotated to more specific terms (6):
Arx Htt Lhx5 Magee2 Svbp Trappc9

Identifier: MP:0003005
Synonyms: abnormal fimbra hippocampus morphology; abnormal hippocampus fimbra morphology
Parent terms: is a abnormal hippocampus morphology
Child terms with annotated genes: absent hippocampal fimbria (3); increased hippocampal fimbria size (1); decreased hippocampal fimbria size (2)
